Organism: Danio rerio
Source: FishEnrichr library GO Biological Process 2018
Set type: genes annotated to a Gene Ontology biological process

Genes (30):
- nup35 (nucleoporin 35)
- dpt (dermatopontin)
- si:ch1073-174d20
- spint1a (serine peptidase inhibitor, Kunitz type 1 a)
- loxl4 (lysyl oxidase like 4)
- si:dkey-14d8
- afg3l2 (AFG3 like matrix AAA peptidase subunit 2)
- mmp9 (matrix metallopeptidase 9)
- col4a4 (collagen, type IV, alpha 4)
- lum (lumican)
- serpinh1b (serpin peptidase inhibitor, clade H (heat shock protein 47), member 1b)
- col2a1b (collagen, type II, alpha 1b)
- plod3 (procollagen-lysine, 2-oxoglutarate 5-dioxygenase 3)
- serpinh1a (serpin peptidase inhibitor, clade H (heat shock protein 47), member 1a)
- col2a1a (collagen, type II, alpha 1a)
- st13 (ST13 Hsp70 interacting protein)
- col5a3a (collagen, type V, alpha 3a)
- col5a1 (collagen type V alpha 1 chain)
- seh1l (SEH1-like (S. cerevisiae))
- loxl2b (lysyl oxidase like 2b)
- ndc1 (NDC1 transmembrane nucleoporin)
- plod2 (procollagen-lysine, 2-oxoglutarate 5-dioxygenase 2)
- loxl3b (lysyl oxidase like 3b)
- nup205 (nucleoporin 205)
- col11a2 (collagen, type XI, alpha 2)
- loxl3a (lysyl oxidase like 3a)
- loxl2a (lysyl oxidase like 2a)
- plod1a (procollagen-lysine, 2-oxoglutarate 5-dioxygenase 1a)
- nuf2 (UF2 component of NDC80 kinetochore complex)
- serpinh2 (serine (or cysteine) peptidase inhibitor, clade H, member 2)

Gene set: protein complex subunit organization (GO:0071822)
